# platelet-type bleeding disorder 10

Organism: Mus musculus
Source: Rat Genome Database disease ontology annotations
Evidence codes: IAGP association of genotype and phenotype; ISO sequence orthology

A blood platelet disease characterized by autosomal recessive inheritance of variable bleeding tendency, thrombocytopenia, giant platelets, and prolonged bleeding times that has material basis in homozygous or compound heterozygous mutation in the CD36 antigen gene on chromosome 7q21.

Genes annotated directly (2):
- Cd36 (CD36 molecule): IAGP from MouseDO; ISO from CTD; ISO from OMIM; 1 more
- Serpine1 (serine (or cysteine) peptidase inhibitor, clade E, member 1): severity, ISO PMID:18820218

Identifier: DOID:0111046
Synonyms: BDPLT10; CD36 Deficiency; platelet glycoprotein IV deficiency
Parent terms: is a autosomal recessive disease; is a blood platelet disease; is a Inherited Blood Coagulation Disease
